# diadenosine hexaphosphate catabolic process

Organism: Macaca mulatta
Source: Gene Ontology annotations
Aspect: biological process
Evidence codes: IBA biological aspect of ancestor

The chemical reactions and pathways resulting in the breakdown of diadenosine hexaphosphate.

Genes annotated directly: involved in, IBA (4):
- LOC695959 (diphosphoinositol polyphosphate phosphohydrolase 3-beta)
- NUDT10 (nudix hydrolase 10)
- NUDT3 (nudix hydrolase 3)
- NUDT4 (nudix hydrolase 4)

Identifier: GO:1901909
Synonyms: diadenosine hexaphosphate catabolism; diadenosyl hexaphosphate breakdown; diadenosyl hexaphosphate catabolic process; diadenosyl hexaphosphate catabolism; diadenosyl hexaphosphate degradation
Parent terms: is a diadenosine polyphosphate catabolic process
